Human adenovirus 71 E3 CR1-beta (gene: E3)
Homo sapiens, Enrichr library Virus-Host PPI P-HIPSTer 2020

Set type: human proteins that interact, or are predicted to interact, with a virus or viral protein
Resource: http://phipster.org/

Genes (90):
VARS1, WASF1, SIRT1, RFC1, CTLA4, EVL, UBD, SRPK2, MFAP3L, TMIGD1, SRC, FN1, EP300, NBN, ESAM, SMAD3, YWHAG, CD226, CD300C, SFN, PAXIP1, FMNL1, CDK2, EGFR, GRB2,
PARP1, XRCC1, DIAPH1, LIG4, ECT2, VCPIP1, KIR3DS1, ROR2, PSMD4, NRG2, ESR1, MYBPHL, ARHGEF4, FGFR4, HEPACAM, KAZALD1, ITGB1, SIGLEC6, ALPK3, YWHAE, CLMP, KALRN, CRTAM, NCR2, ALPK2,
TTN, YWHAZ, B2M, PDGFRL, LILRB5, NEXN, LILRB1, STAT3, LILRB2, IGSF5, DTX3, MUSK, ITGA4, STAT1, CEACAM21, EZR, UBC, RAD23B, CTNNB1, YWHAB, CD8A, GSK3B, PARP4, PFAS, YWHAH,
VCAM1, IL1RAPL1, PDE4D, BAG3, BARD1, RAPH1, LSAMP, FCRLA, BRCA1, ADGRA3, CSNK2A1, FASLG, TRIB3, YWHAQ, MSN
